# RAS guanyl releasing proteins (RASGRP)

Organism: Homo sapiens
Source: HGNC gene groups

References: PMID:17052215.

Members (4):
- RASGRP1 (RAS guanyl releasing protein 1)
- RASGRP2 (RAS guanyl releasing protein 2)
- RASGRP3 (RAS guanyl releasing protein 3)
- RASGRP4 (RAS guanyl releasing protein 4)

Identifier: HGNC group 2321
